# nickel cation binding

Organism: Canis lupus familiaris
Source: Gene Ontology annotations
Aspect: molecular function
Evidence codes: IEA electronic annotation

Binding to a nickel (Ni) cation.

Genes annotated directly: enables, IEA (4):
- ADI1 (acireductone dioxygenase 1)
- CA3 (carbonic anhydrase 3)
- CDO1 (cysteine dioxygenase type 1)
- NDRG1 (N-myc downstream regulated 1)

Identifier: GO:0016151
Synonyms: Ni binding; nickel binding
Parent terms: is a transition metal ion binding
